Organism: Homo sapiens
Source: GenCC gene-disease validity submissions

Genes (1):
- COX11 (cytochrome c oxidase copper chaperone COX11): limited (autosomal recessive, Ambry Genetics); limited (unknown, Labcorp Genetics (formerly Invitae)) PMID:30148842 PMID:36030551

Disease: mitochondrial complex IV deficiency, nuclear type 23
Identifier: MONDO:0859520
